Relations of Homo sapiens CACNA2D3 in curated interaction databases, through Pathway Commons

CACNA2D3 interacts with APOE (BioGRID) [PMID 33961781]; CEACAM8 (BioGRID) [PMID 33961781]; GPAA1 (BioGRID) [PMID 33961781]; PAGE2B (BioGRID) [PMID 33961781]; PSCA (BioGRID) [PMID 33961781]; RAD51C (IntAct) [PMID 17353931]; SCGB2A2 (BioGRID) [PMID 33961781]; SFSWAP (BioGRID) [PMID 33961781]; SPCS1 (BioGRID) [PMID 33961781]; TCOF1 (IntAct/BioGRID) [PMID 30021884].